aplastic anemia
Danio rerio, Alliance of Genome Resources disease annotations

A normocytic anemia that is characterized by a deficiency of red blood cells, white blood cells and platelets produced by bone marrow.

Identifier: DOID:12449
Synonyms: aplastic anemias; hypoplastic anemia; hypoplastic anemias
Parent terms: is a normocytic anemia; is a Bone Marrow Failure Disorders
Child terms with annotated genes: congenital hypoplastic anemia (83); sideroblastic anemia (13)
Evidence codes: IEA electronic annotation

Associated genes (42):
- mhc2daa (major histocompatibility complex class II DAA gene): implicated via orthology, IEA based on HLA-DQA1 (Hsa)
- gata2b (GATA binding protein 2b): marker via orthology, IEA based on GATA2 (Hsa)
- prf1.9 (perforin 1.9): implicated via orthology, IEA based on PRF1 (Hsa)
- tgfb1a (transforming growth factor, beta 1a): marker via orthology, IEA based on TGFB1 (Hsa) | implicated via orthology, IEA based on TGFB1 (Hsa)
- mhc2dga (major histocompatibility complex class II DGA gene): implicated via orthology, IEA based on HLA-DQA1 (Hsa)
- gstm.2 (glutathione S-transferase mu tandem duplicate 2): implicated via orthology, IEA based on GSTM1 (Hsa)
- mhc2dbb (major histocompatibility complex class II DBB gene): implicated via orthology, IEA based on HLA-DQB1 (Hsa)
- mhc2dab (major histocompatibility complex class II DAB gene): implicated via orthology, IEA based on HLA-DQB1 (Hsa)
- prf1.5 (perforin 1.5): implicated via orthology, IEA based on PRF1 (Hsa)
- gata2a (GATA binding protein 2a): marker via orthology, IEA based on GATA2 (Hsa)
- tgfb1b (transforming growth factor, beta 1b): implicated via orthology, IEA based on TGFB1 (Hsa) | marker via orthology, IEA based on TGFB1 (Hsa)
- tnfa (tumor necrosis factor a (TNF superfamily, member 2)): implicated via orthology, IEA based on TNF (Hsa)
- gstt1a (glutathione S-transferase theta 1a): implicated via orthology, IEA based on GSTT1 (Hsa)
- kita (KIT proto-oncogene, receptor tyrosine kinase a): implicated via orthology, IEA based on Kit (Rno)
- tnfb (tumor necrosis factor b (TNF superfamily, member 2)): implicated via orthology, IEA based on TNF (Hsa)
- anapc2 (anaphase promoting complex subunit 2): marker via orthology, IEA based on ANAPC2 (Hsa)
- sbds (SBDS ribosome maturation factor): implicated via orthology, IEA based on SBDS (Hsa)
- prf1.6 (perforin 1.6): implicated via orthology, IEA based on PRF1 (Hsa)
- fas (Fas cell surface death receptor): marker via orthology, IEA based on FAS (Hsa)
- nbn (nibrin): implicated via orthology, IEA based on NBN (Hsa)
- ifng1r (interferon gamma related): implicated via orthology, IEA based on IFNG (Hsa); IEA based on IFNG (Hsa), Ifng (Mmu)
- ephx5 (epoxide hydrolase 5): implicated via orthology, IEA based on EPHX1 (Hsa)
- cd86 (CD86 molecule): marker via orthology, IEA based on CD86 (Hsa)
- tert (telomerase reverse transcriptase): marker via orthology, IEA based on TERT (Hsa)
- gfi1b (growth factor independent 1B transcriptional repressor): marker via orthology, IEA based on GFI1B (Hsa)
- ifng1 (interferon gamma 1): implicated via orthology, IEA based on IFNG (Hsa); IEA based on IFNG (Hsa), Ifng (Mmu)
- zgc:123107 (zgc:123107): implicated via orthology, IEA based on HLA-DQA1 (Hsa)
- prf1.2 (perforin 1.2): implicated via orthology, IEA based on PRF1 (Hsa)
- mhc2dgb (major histocompatibility complex class II DGB gene): implicated via orthology, IEA based on HLA-DQB1 (Hsa)
- rasa3 (RAS p21 protein activator 3): implicated via orthology, IEA based on Rasa3 (Mmu)
- prf1.7 (perforin 1.7): implicated via orthology, IEA based on PRF1 (Hsa)
- gstm.1 (glutathione S-transferase mu, tandem duplicate 1): implicated via orthology, IEA based on GSTM1 (Hsa)
- dkc1 (dyskerin pseudouridine synthase 1): implicated via orthology, IEA based on DKC1 (Hsa)
- prf1.1 (perforin 1.1): implicated via orthology, IEA based on PRF1 (Hsa)
- prf1.3 (perforin 1.3): implicated via orthology, IEA based on PRF1 (Hsa)
- gstt1b (glutathione S-transferase theta 1b): implicated via orthology, IEA based on GSTT1 (Hsa)
- thpo (thrombopoietin): implicated via orthology, IEA based on THPO (Hsa)
- mhc2dcb (major histocompatibility complex class II DCB gene): implicated via orthology, IEA based on HLA-DQB1 (Hsa)
- ephx1 (epoxide hydrolase 1, microsomal (xenobiotic)): implicated via orthology, IEA based on EPHX1 (Hsa)
- si:busm1-194e12.8 (si:busm1-194e12.8): implicated via orthology, IEA based on HLA-DQA1 (Hsa)
- mhc2d8.45b1 (major histocompatibility complex class II d8.45b1): implicated via orthology, IEA based on HLA-DQB1 (Hsa)
- cd40lg (CD40 ligand): marker via orthology, IEA based on CD40LG (Hsa)

Further genes annotated to more specific terms (76):
- rpl8 (ribosomal protein L8)
- rad51c (RAD51 paralog C)
- calr (calreticulin)
- mad2l2 (mitotic arrest deficient 2 like 2)
- gh1 (growth hormone 1)
- usp1 (ubiquitin specific peptidase 1)
- rps7 (ribosomal protein S7)
- rps27.2 (ribosomal protein S27, isoform 2)
- rpl11 (ribosomal protein L11)
- calr3a (calreticulin 3a)
- ifih1 (interferon induced with helicase C domain 1)
- lars2 (leucyl-tRNA synthetase 2, mitochondrial)
- rps17 (ribosomal protein S17)
- alas2 (5'-aminolevulinate synthase 2)
- rpl18 (ribosomal protein L18)
- fancb (FA complementation group B)
- trnt1 (tRNA nucleotidyl transferase, CCA-adding, 1)
- rpl35 (ribosomal protein L35)
- il10 (interleukin 10)
- fanca (FA complementation group A)
- epob (erythropoietin b)
- heatr3 (HEAT repeat containing 3)
- rfwd3 (ring finger and WD repeat domain 3)
- rpl26 (ribosomal protein L26)
- rpl35a (ribosomal protein L35a)
- glrx5 (glutaredoxin 5 homolog (S. cerevisiae))
- smtlb (somatolactin beta)
- palb2 (partner and localizer of BRCA2)
- dhx58 (DExH-box helicase 58)
- fan1 (FANCD2 and FANCI associated nuclease 1)
- rpl27 (ribosomal protein L27)
- rpsa (ribosomal protein SA)
- abcb7 (ATP binding cassette subfamily B member 7)
- rad51 (RAD51 recombinase)
- hamp (hepcidin antimicrobial peptide)
- rps28 (ribosomal protein S28)
- fance (FA complementation group E)
- tsr2 (TSR2 ribosome maturation factor)
- rpl5a (ribosomal protein L5a)
- brca2 (BRCA2 DNA repair associated)
- rpl15 (ribosomal protein L15)
- brip1 (BRCA1 interacting DNA helicase 1)
- rps29 (ribosomal protein S29)
- ube2t (ubiquitin-conjugating enzyme E2T (putative))
- slx4 (SLX4 structure-specific endonuclease subunit homolog (S. cerevisiae))
- rps24 (ribosomal protein S24)
- hspa9 (heat shock protein family A (Hsp70) member 9)
- fancm (FA complementation group M)
- klf1 (KLF transcription factor 1)
- rps26 (ribosomal protein S26)
- fancf (FA complementation group F)
- zgc:114188 (zgc:114188)
- rps10 (ribosomal protein S10)
- yars2 (tyrosyl-tRNA synthetase 2, mitochondrial)
- rps15a (ribosomal protein S15a)
- rps19 (ribosomal protein S19)
- rps26l (ribosomal protein S26, like)
- rps20 (ribosomal protein S20)
- fancc (FA complementation group C)
- faap100 (FA core complex associated protein 100)
- rigi (RNA sensor RIG-I)
- fancd2 (FA complementation group D2)
- rps27.1 (ribosomal protein S27, isoform 1)
- ercc4 (ERCC excision repair 4, endonuclease catalytic subunit)
- xrcc2 (X-ray repair complementing 2)
- fanci (FA complementation group I)
- hscb (HscB mitochondrial iron-sulfur cluster cochaperone)
- epoa (erythropoietin a)
- smtla (somatolactin alpha)
- pus1 (pseudouridine synthase 1)
- flvcr1 (FLVCR choline and heme transporter 1)
- rpl5b (ribosomal protein L5b)
- fancg (FA complementation group G)
- slc25a38a (solute carrier family 25 member 38a)
- fancl (FA complementation group L)
- slc25a38b (solute carrier family 25 member 38b)
